PMC6308911-mmc1.xlsx-ENCODE IR IGH NGH-Unnamed 32 INSR
Homo sapiens, Enrichr library Rummagene kinases

Study: PMC6308911
Set type: gene sets mined from supplementary tables of open-access papers
Resource: https://rummagene.com/

Genes (46):
ACVR2A ANK3 AR AVPR1A BCL2L1 CD302 COL7A1 CRISPLD2 CRYAB CYP7B1 DAB1 EEF1A2 ELMO1 EZR F3 FAM111A FMO1 FOXC2 FRAS1 GPRC5C HOPX IGF1 IGSF10 IL17RC IL6
ITGA3 KAZALD1 KIT LRFN4 MYH2 PDE3A PLXDC2 RAMP1 RBMS3 SAA1 SAA2 SDK1 SFRP2 SFRP4 SLC16A12 SLCO4C1 SNRPE SPOCD1 TBC1D1 TLR3 TPM2
